Organism: Homo sapiens
Source: DSigDB
Evidence: ChEMBL activity

Targets (3):
- PPARA (peroxisome proliferator activated receptor alpha)
- PPARD (peroxisome proliferator activated receptor delta)
- PPARG (peroxisome proliferator activated receptor gamma)

Compound: Fenofibric acid
